# Gilles de la Tourette syndrome

Organism: Homo sapiens
Source: DISEASES (Jensen lab), knowledge channel; confidence from 1 to 5

A tic disorder that is characterized by multiple physical (motor) tics and at least one vocal (phonic) tic present for more than a year.

Genes annotated directly (1):
- SLITRK1 (SLIT and NTRK like family member 1): confidence 5, MedlinePlus

Identifier: DOID:11119
Synonyms: chronic motor and vocal tic disorder; combined multiple motor and vocal tic disorder; Gilles de la Tourette's disease; Gilles De La Tourette's Syndrome; GTS; Guinon's disease
Parent terms: is a syndrome; is a tic disorder; is a basal ganglia disease; is a Nervous System Heredodegenerative Disorders
